# LIM domain binding

Organism: Bos taurus
Source: Gene Ontology annotations
Aspect: molecular function
Evidence codes: IEA electronic annotation

Binding to a LIM domain (for Lin-11 Isl-1 Mec-3) of a protein, a domain with seven conserved cysteine residues and a histidine, that binds two zinc ions and acts as an interface for protein-protein interactions.

Genes annotated directly: enables, IEA (4):
RIPK2, TLN1, ACTN2, LDB1

Identifier: GO:0030274
Parent terms: is a protein domain specific binding
